Organism: Homo sapiens
Source: Harmonizome dataset HMDB Metabolites of Enzymes
Set type: metabolite
Association: protein-metabolite associations by manual literature curation
Measurement: association by literature curation

Genes (26):
- LIPG (lipase G, endothelial type)
- MTTP (microsomal triglyceride transfer protein)
- PNLIP (pancreatic lipase)
- PNPLA2 (patatin like domain 2, triacylglycerol lipase)
- PNPLA3 (patatin like domain 3, 1-acylglycerol-3-phosphate O-acyltransferase)
- GPAT3 (glycerol-3-phosphate acyltransferase 3)
- CEL (carboxyl ester lipase)
- PLB1 (phospholipase B1)
- LIPC (lipase C, hepatic type)
- PNLIPRP1 (pancreatic lipase related protein 1)
- LIPE (lipase E, hormone sensitive type)
- P4HB (prolyl 4-hydroxylase subunit beta)
- MGLL (monoglyceride lipase)
- LPL (lipoprotein lipase)
- MOGAT1 (monoacylglycerol O-acyltransferase 1)
- DGAT1 (diacylglycerol O-acyltransferase 1)
- PLIN4 (perilipin 4)
- PNLIPRP3 (pancreatic lipase related protein 3)
- MOGAT3 (monoacylglycerol O-acyltransferase 3)
- MOGAT2 (monoacylglycerol O-acyltransferase 2)
- LIPF (lipase F, gastric type)
- DGAT2 (diacylglycerol O-acyltransferase 2)
- CES1 (carboxylesterase 1)
- PNPLA4 (patatin like domain 4, phospholipase and triacylglycerol lipase)
- APOC2 (apolipoprotein C2)
- PNLIPRP2 (pancreatic lipase related protein 2 (gene/pseudogene))

Set: TG(22:5(7Z,10Z,13Z,16Z,19Z)/18:2(9Z,12Z)/22:6(4Z,7Z,10Z,13Z,16Z,19Z))[iso6]
Link: http://www.hmdb.ca/metabolites/HMDB10547
